Organism: Caenorhabditis elegans
Source: WormEnrichr library GO Biological Process 2018
Set type: genes annotated to a Gene Ontology biological process

Genes (14):
- arl-13 (ADP-ribosylation factor-like protein 13B)
- daf-10 (Intraflagellar transport protein 122 homolog)
- daf-25 (Dauer abnormal formation protein 25)
- dct-14 (DAF-16/FOXO Controlled, germline Tumor affecting)
- dpy-23 (AP-2 complex subunit mu)
- hgrs-1 (Hepatocyte growth factor-regulated tyrosine kinase substrate)
- K07C11.10 (BBSome-interacting protein 1)
- mks-5 (Protein fantom)
- odr-4 (Odorant response abnormal protein 4)
- odr-8 (Ufm1-specific protease)
- stam-1 (Signal transducing adapter molecule 1)
- tax-6 (Serine/threonine-protein phosphatase 2B catalytic subunit)
- tub-1 (Tubby protein homolog 1)
- unc-101 (AP-1 complex subunit mu-1-I;MHD domain-containing protein)

Set: protein localization to non-motile cilium (GO:0097499)
